Set: encephalomyelitis
Species: Homo sapiens
Database: Harmonizome dataset GeneRIF Biological Term Annotations
Description: A general term indicating inflammation of the BRAIN and SPINAL CORD, often used to indicate an infectious process, but also applicable to a variety of autoimmune and toxic-metabolic conditions. There is significant overlap regarding the usage of this term and ENCEPHALITIS in the literature. (Experimental Factor Ontology, EFO_0001423)
Set type: biological term
Association: gene-biological term associations from literature-supported statements describing functions of genes
Measurement: association by literature curation

Genes (35):
MST1R, IKBKB, SLAMF6, TRPV1, IL5, MOG, KCNB1, MYD88, PDSS1, IL12B, CXCL10, CSPG4, FADD, IL6, MIR326, ID2, PARP1, IRF1, CD1D, TRAF3IP2, IL16, IL17F, SCN5A, KCNA4, TLR2,
STK17B, ICAM1, TRPM4, IL17A, TNF, CERS6, IL10, TLR3, C3, ATP2B2
